Gene set: pdz domain binding
Species: Homo sapiens
Database: Harmonizome dataset GO Molecular Function Annotations 2015
Description: Interacting selectively and non-covalently with a PDZ domain of a protein, a domain found in diverse signaling proteins. (Gene Ontology, GO_0030165)
Link: http://amigo.geneontology.org/amigo/term/GO:0030165
Set type: molecular function

Genes (82):
- ACOX1 (acyl-CoA oxidase 1)
- ACVR2A (activin A receptor type 2A)
- ADAM17 (ADAM metallopeptidase domain 17)
- ADRB1 (adrenoceptor beta 1)
- APBA1 (amyloid beta precursor protein binding family A member 1)
- AQP2 (aquaporin 2)
- ARHGAP29 (Rho GTPase activating protein 29)
- ARHGEF16 (Rho guanine nucleotide exchange factor 16)
- ASIC3 (acid sensing ion channel subunit 3)
- CADM1 (cell adhesion molecule 1)
- CCDC88C (coiled-coil and HOOK domain protein 88C)
- CFTR (CF transmembrane conductance regulator)
- CIT (citron rho-interacting serine/threonine kinase)
- CLCN3 (Cl-/H+ antiporter 3)
- CRIM1 (cysteine rich transmembrane BMP regulator 1)
- CRIPT (CXXC repeat containing interactor of PDZ3 domain)
- CXADR (CXADR cell adhesion molecule)
- DLG3 (discs large MAGUK scaffold protein 3)
- DLG4 (discs large MAGUK scaffold protein 4)
- DOCK4 (dedicator of cytokinesis 4)
- DTNA (dystrobrevin alpha)
- ERC1 (ELKS/RAB6-interacting/CAST family member 1)
- EXOC4 (exocyst complex component 4)
- F11R (F11 receptor)
- FZD1 (frizzled class receptor 1)
- FZD2 (frizzled class receptor 2)
- FZD3 (frizzled class receptor 3)
- FZD4 (frizzled class receptor 4)
- FZD7 (frizzled class receptor 7)
- FZD8 (frizzled class receptor 8)
- GIPC1 (GIPC PDZ domain containing family member 1)
- GJA1 (gap junction protein alpha 1)
- GNG12 (G protein subunit gamma 12)
- GNG5 (G protein subunit gamma 5)
- GRIA1 (glutamate ionotropic receptor AMPA type subunit 1)
- GRID2 (glutamate ionotropic receptor delta type subunit 2)
- GRIK2 (glutamate ionotropic receptor kainate type subunit 2)
- GRIK5 (glutamate ionotropic receptor kainate type subunit 5)
- GRIN2C (glutamate ionotropic receptor NMDA type subunit 2C)
- IGSF5 (immunoglobulin superfamily member 5)
- KCNJ4 (potassium inwardly rectifying channel subfamily J member 4)
- KCNJ9 (potassium inwardly rectifying channel subfamily J member 9)
- KIDINS220 (kinase D interacting substrate 220)
- KIF14 (kinesin family member 14)
- LIN7A (lin-7 cell polarity scaffold A)
- LIN7C (lin-7 cell polarity scaffold C)
- LLGL2 (LLGL scribble cell polarity complex component 2)
- LNX1 (ligand of numb-protein X 1)
- LNX2 (ligand of numb-protein X 2)
- LPAR1 (lysophosphatidic acid receptor 1)
- LPAR2 (lysophosphatidic acid receptor 2)
- MAP2K2 (mitogen-activated protein kinase kinase 2)
- MPP2 (MAGUK p55 scaffold protein 2)
- MPP3 (MAGUK p55 scaffold protein 3)
- MUC17 (mucin 17, cell surface associated)
- NHERF1 (NHERF family PDZ scaffold protein 1)
- NKD1 (NKD inhibitor of Wnt signaling pathway 1)
- NLGN1 (neuroligin 1)
- NSF (N-ethylmaleimide sensitive factor, vesicle fusing ATPase)
- PALS2 (protein associated with LIN7 2, MAGUK p55 family member)
- PDZK1 (PDZ domain containing 1)
- PLEKHA1 (pleckstrin homology domain containing A1)
- PRKN (parkin RBR E3 ubiquitin protein ligase)
- PSEN1 (presenilin 1)
- PTEN (phosphatase and tensin homolog)
- RAPGEF2 (Rap guanine nucleotide exchange factor 2)
- SDC2 (syndecan 2)
- SLC22A12 (solute carrier family 22 member 12)
- SLC22A4 (solute carrier family 22 member 4)
- SLC22A5 (solute carrier family 22 member 5)
- SLC26A6 (solute carrier family 26 member 6)
- SLC34A1 (solute carrier family 34 member 1)
- SLC9A3 (solute carrier family 9 member A3)
- SNTA1 (syntrophin alpha 1)
- SNTB1 (syntrophin beta 1)
- SNTG2 (syntrophin gamma 2)
- SRR (serine racemase)
- SSTR2 (somatostatin receptor 2)
- TAMALIN (trafficking regulator and scaffold protein tamalin)
- TBC1D10A (TBC1 domain family member 10A)
- TGFBR3 (transforming growth factor beta receptor 3)
- USHBP1 (USH1 protein network component harmonin binding protein 1)
